# EW-11

Organism: Homo sapiens
Source: Harmonizome dataset GDSC Cell Line Gene Expression Profiles
Set type: cell line
Association: gene-cell line associations by differential expression of gene across cell lines
Measurement: gene expression by microarray

High expression (185):
UTS2 GYG2 WDR70 ABTB2 CHCHD7 ZMYM4 CSTF3 ORC4 KMO WASF1 ANGEL2 PLAG1 SPAST FAT4 CDC40 FCGRT MAEA AASS CCK NDUFA3 USP21 PCDH17 FLRT2 PDS5B EBF2
NELL2 CHD1L ZNF415 HTR6 NPY5R MCM3AP-AS1 MDM4 PRND PPP1R1A NUDT11 ZSCAN26 KDM4A DLG2 SARNP ADRB3 MN1 SLC24A3 ALDH9A1 NKX2-2 PTGER3 PAPSS1 RCOR1 WDFY3 ABI2 CYP26B1
SLC30A3 MRPL22 NME4 XPO1 NPY1R DNAL4 CYP2E1 SYCP1 NAE1 COPS4 GSTA4 YTHDF3 PRDM10 NCKAP1L MYL6B PAX7 SUMO1 SV2B CUL5 ZNF287 TRHDE BCL11B GET1 AASDHPPT SOX17
ZSCAN32 HOXC6 CTBP1 LDB2 TRAPPC2 NDST4 G3BP2 NLGN4X DYRK3 MAGED1 KCND1 CITED2 SLC35E2A SLC9A6 SMARCE1 TRIM32 NKX3-2 LRP1B PTPN13 ALG6 MERTK PTBP2 DCHS1 TTYH1 SRP14
KIDINS220 PRRC2C TRPM4 DOP1A MAN2A2 TCEAL2 ZMYM3 CLCA1 ZIC3 L1TD1 GAS1 PCGF3 NYNRIN SEC24B EFS TFAP2B NAALAD2 HOXB13 PSMA1 TNFAIP6 GNA14 KDSR GTF2H1 PDE9A NUP133
JAKMIP2 ADGRG2 SLITRK3 SUMO3 ZDHHC3 ISCA1 MAFB MARCKSL1 DPYSL2 ECM2 MED23 TP53BP1 TLX1 WLS CSAD EPHA4 HMGN1 MYOZ3 FUBP3 POLR2G GTF2H5 BTN2A1 OTUD3 USP33 TMEM177
ATF7IP2 TMEM47 UBE2W LMO2 SALL2 ZEB2 EFNA4 STX6 PJA1 CD99 ZNF135 MFAP4 SPATA7 ITGAE IFT81 KLHL20 NMI USP34 MAGEL2 GNPAT ASIC2 PBRM1 YTHDF2 NPL SLC7A10
RBM25 LONRF1 PPP4R3B PIGG ZBTB39 CREBBP LY6H MTMR6 EDA RABGAP1

Low expression (199):
ROBO2, NUBPL, NABP2, EML3, SPON1, KCNAB1, ABHD11, YJU2, DELE1, DOCK9, SLC2A11, MED6, ATG4A, ACY1, ARF6, GTF2H3, CDKN1A, PPP3R1, ZNF611, TXNRD2, LHFPL2, TAF1, GATAD1, MYO9B, PGF,
MSLN, TMED1, MCC, S100A2, CIAO1, COBLL1, SKIL, ZNF394, USP36, ERAP1, PHLDA2, NAGLU, LARS1, CERT1, AIPL1, INE1, GYG1, TAPBPL, F12, ICAM3, ALS2CL, ALKBH4, TMEM163, ADGRD2, LRRFIP1,
TMED2, HDAC9, IFIH1, TREM2, TRPM2, DENND4C, KAT6B, FBXL18, TNFRSF8, SPG11, F2R, ZMAT3, CPEB3, PLD1, ZKSCAN8, ART1, ZNF160, MYOF, PRKCH, RNF31, OR7E47P, TRIM14, FGF6, NUCB2, ACADS,
SPAG1, GALC, PELO, NPHS1, LITAF, ASTE1, DIO2, HOXA10, MSH3, PJA2, CEP70, ACAP1, WIPI1, RSL1D1, RAB32, IFITM3, NIP7, IGLL1, SSR3, BHLHE40, PRICKLE3, POLR1B, SLC35E1, FEZF2, CTDNEP1,
GLP1R, KCNK10, ALDH3B1, DBT, ELOVL1, PDXK, TRPC4AP, AGAP2, POLR1E, S100A11, PAX5, KIAA0894, SDC1, GNL3L, SLC17A2, NME6, GBE1, FAM107A, RPN1, MYOG, ATG12, RIN1, PDE4C, MAN2A1, DNASE2,
ITGB4, GRAMD1C, SSTR1, PROC, MVP, MLEC, IL17RA, DNAJB5, SFSWAP, SLC12A4, HAUS2, TAGLN2, LIF, IRAK1, KEAP1, WFDC2, GUCY2F, MINDY2, CEP295, NFKBIA, CCDC6, ANKHD1, TNFAIP3, STAG2, PLCH2,
BFAR, CALM1, ENDOD1, METTL8, IFI30, ROR2, CDH15, CRK, INHBB, DMAC2L, LMO7, EHD4, DNAJB9, KLK13, DHRS7, DCAF10, ZNF549, GMPR, FBXW12, SPTLC2, PLEKHF1, RPL36AL, CFHR4, SP100, POM121,
TBX21, SP140, HSD17B7, ADAT1, PPL, ATXN1, NSMCE2, PLXNA2, DNAJC3, TMEM62, CUX1, ZSCAN9, GPNMB, REPIN1, TSR1, PIR, KDM8, PPID, RAB27A, PRELP, GOLIM4, ENC1, ELSPBP1, ULK4
